Organism: Caenorhabditis elegans
Source: GTRD 18.06 (part 2 of 2)
Method: at least one ChIP-seq meta-cluster of the factor in the promoter, -1000 to +100 bp from the transcription start site

Bound genes, continued:
skr-1, inf-1, B0412.6, flap-1, Y55F3BR.9, F44E7.15, sut-6, plc-4, F44E7.5, nspc-17, Y82E9BR.3, T19C4.11, F38B7.15, K09A11.t1, T16G1.18, 21ur-13480, K07C10.2, cccp-1, ran-4, rbm-25, T08B2.13, npp-9, K02A4.9, F13D12.11, vha-12,
F44E7.4, T09A5.15, memb-1, 21ur-4977, copz-1, teg-1, ufd-3, erp-44.1, F56H9.2, Y69A2AR.37, linc-25, F32A11.1, Y106G6G.2, F59C6.18, snu-13, mdt-26, ubc-6, 21ur-13651, F36A2.7, Y43B11AR.3, K05C4.2, 21ur-11631, cas-1, jmjd-4, vha-1,
F47B8.3, copd-1, Y32B12B.2, Y104H12A.t1, ZK686.2, mzt-1, rpb-10, cgh-1, cap-2, 21ur-7749, xbp-1, K02A4.3, rps-3A, unc-70, Y52B11A.10, nduf-7, ZC506.1, T27E9.2, C17G10.14, rpr-1, Y49A3A.3, K05C4.8, K09E9.4, num-1, pifk-1B,
B0250.15, T23F1.9, rps-13, Y71F9B.6, ints-9, K01A12.t4, Y106G6E.7, prp-18, rpt-5, pde-12, T10E9.2, 21ur-11836, pqn-68, lin-49, F37D6.8, C01G5.25, pfd-3, ZK563.8, F54E4.17, 21ur-6081, exos-4.1, C55A6.10, cdk-11.1, C36E8.11, hel-1,
dhs-2, daf-19, rme-6, F20D12.10, T06D8.9, dbt-1, pdhb-1, M02F4.t2, rga-2, Y59C2A.3, arf-5, Y67D8A.6, dnc-1, ndub-3, nduf-9, mrpl-47, R53.9, M117.12, algn-14, D1046.6, cap-1, 21ur-15257, mir-87, W05B2.8, F10E9.7,
C07E3.9, cct-7, 21ur-13802, C16H3.3, ppfr-1, fbxa-128, F31D4.10, C26D10.4, C01B10.48, timm-17B.1, 21ur-9319, apa-2, dph-3, lec-2, vhp-1, ifbp-1, klc-1, btb-14, ZK1290.20, nhr-136, lin-25, idh-2, hxk-3, tufm-1, sec-24.1,
cfim-2, W03G11.t1, rpl-36A, ZK484.11, C13G3.8, F31E3.10, C25F6.10, W03C9.11, C16C2.7, F44E7.9, T07A9.15, dhhc-10, swsn-6, rad-54.L, mccc-1, T14B4.8, tig-2, npp-7, csc-1, unc-33, Y69A2AR.18, atg-18, haf-7, drap-1, C50F4.6,
ZK287.12, pif-1, sna-3, pals-22, Y24D9A.9, F53H10.4, pdr-1, C46C2.12, Y55F3AR.2, rbc-2, CD4.18, Y18D10A.3, rpl-11.1, F35F11.4, C51E3.12, F10G7.9, marb-1, lin-39, Y37E11AM.2, F10C1.18, ZK643.2, F20D1.3, hif-1, ego-1, Y75B8A.49,
F55G7.1, WBGene00017953, clh-5, atg-7, dlk-1, dnj-25, rme-1, Y7A9D.t1, maa-1, lin-15B, mir-2218.1, rpt-2, C14F11.t1, tbc-14, Y55F3BR.6, tbc-18, grk-2, ZK792.10, F53A2.9, C52G5.t1, rbbp-5, F37F2.2, rpi-2, 21ur-5867, F31B12.6,
gpr-1, rab-1, Y37E11C.3, ragc-1, Y7A9D.63, his-37, ubc-3, Y38F2AR.16, F38B7.16, lrpr-1, pas-4, ipla-6, 21ur-9930, Y53C12B.1, tsr-2, ani-1, T19F4.6, cyp-33C4, ZC449.t1, Y71A12B.31, F19F10.11, cyn-4, cyb-1, akir-1, orc-5,
uncp-18, ctnb-1, Y37A1B.334, natb-1, F52H2.10, F31D4.2, aagr-3, T14G8.3, gsp-2, pold-1, ccdc-47, trap-1, K06H7.2, F10C1.17, Y34D9A.3, F26F4.9, C45B11.8, C17H12.31, gbas-1, klp-15, lhgd-1, 21ur-14810, C31E10.5, anr-20, R74.7,
usp28, W04A8.1, 21ur-5528, W06B11.8, Y57G11C.22, F19C6.11, DY3.8, H06I04.11, Y39A1A.22, lin-9, abts-1, cyn-10, ess-2, F25B4.4, Y38A10A.8, mekk-3, Y75B12B.12, C14A11.9, sup-5, tank-1, 21ur-12815, K05C4.7, rom-4, ddx-17, H35N09.t1,
ints-8, mir-392, pptr-2, sqv-3, T22F3.2, pbs-2, C05D2.13, ZK563.t1, gtf-2E2, W01H2.8, usp-3, dnj-28, F15G9.t1, Y116A8B.1, ain-1, T01B10.9, mrps-31, bop-1, C07A9.14, nape-1, idhb-1, Y24F12A.1, K02C4.8, sop-2, kars-1,
dnj-29, mbk-1, T03A1.5, spot-1, C37C3.2, Y55F3BR.19, C25A1.16, ZK899.10, F40F11.3, C51F7.3, rpl-29, ccnk-1, ttx-7, mcm-7, F59G1.11, 21ur-12794, Y54G2A.69, srz-97, F02D10.14, nkb-1, F42C5.14, ints-2, rbd-1, T01B10.10, lev-9,
ndc-80, zipt-11, unc-80, ssup-72, T11G6.5, vpr-1, gpr-2, M79.15, F13H6.15, scpl-3, ZK909.3, ZK154.6, F16B12.6, 21ur-2637, 21ur-12373, pph-4.1, F08G2.5, C05D2.17, Y67D2.2, snfc-5, col-72, immp-1, nhr-66, mcp-1, F44E2.7,
C16D9.10, K11G12.6, pqn-27, crh-2, tbg-1, srx-89, F17H10.8, prp-6, mom-1, 21ur-8735, R12C12.13, acer-1, H08J11.11, F17C11.24, C34C12.8, Y43F8B.2, mrps-7, znf-207, ZK622.t1, gob-1, sup-35, eif-2Bdelta, F10E9.23, snpc-4, hpo-11,
T22C1.1, W09D6.t1, linc-73, tag-353, F32B5.7, mrpl-1, K07H8.14, spds-1, F43H9.3, R07E4.3, F42A9.8, 21ur-13033, hrpk-1, ZK678.11, C14B9.14, C30C11.14, rpac-19, F43G6.8, F30F8.5, F21F3.6, snr-6, T01B7.5, F42A10.12, hil-3, nhr-50,
elof-1, F01D4.5, F32D8.14, H01A20.3, nosr-1, F54B11.5, sem-5, pbs-3, R07E5.16, C18A11.t1, H14E04.2, WBGene00016041, T28D6.t2, F28F8.t3, pabp-2, eif-3.E, rbr-2, T27A8.8, F12F6.1, R186.8, Y69H2.7, efr-3, trap-2, vps-33.1, C03H5.5,
linc-78, smk-1, F17C8.10, ttc-4, tag-123, unc-11, Y53F4B.47, Y92H12A.t1, snrp-40.1, mir-241, penr-1, vars-1, hsp-60, eef-2, gst-31, Y62E10A.20, F18C5.t1, K07C5.11, ugt-28, hsp-110, tim-1, Y34B4A.7, tmbi-4, alh-9, F56G4.6,
lin-61, gss-1, imb-2, F15B9.t1, K07C5.13, ehbp-1, sms-2, cdc-6, pop-1, T28D9.13, cnk-1, sod-1, moa-2, C49F8.10, nol-53, linc-2, rde-8, ZK1010.10, haf-2, vps-36, K11H3.9, rpl-37A, ostf-4, F52H2.5, eelo-2,
asd-1, mcrs-1, rfgp-2, ucr-2.1, har-1, T06G6.13, K07C10.6, R01H5.2, cct-1, F12F6.11, sars-2, ZK973.11, F22B7.t5, 21ur-138, ruvb-1, F08F8.10, ZK858.6, F31F7.5, F26A3.4, F14F7.t1, C52E4.7, ima-3, Y39B6A.t9, mrpl-45, R02F2.1,
intk-1, F29C4.t1, lig-4, gpr-158, T04F8.2, C16C2.8, mix-1, hex-3, F10G8.12, hgap-1, F48B9.8, K06H7.7, agef-1, F20D1.13, eelo-1, pkhm-2, F59B10.7, F01E11.12, R12E2.13, adr-1, Y37B11A.3, 21ur-10547, F02D10.t2, mrpl-20, glo-4,
cox-10, tbc-1, K08B12.10, K11D2.4, dnj-11, F57A10.2, emb-27, air-1, Y71A12B.30, C06A6.14, Y37A1B.337, sco-1, F25E5.8, ptpn-22, C02B10.4, K10B2.4, C25G4.16, rps-24, pix-1, C08F8.13, sar-1, kcc-2, ceh-39, polh-1, anmt-2,
atf-4, T02E1.9, F55C12.10, pro-3, T24H10.1, mir-253, K07C11.11, ndua-2, K04C1.2, nprt-1, ran-5, C41C4.14, K02E2.6, F52C9.t1, fum-1, C53H9.2, Y56A3A.31, C09G9.1, E01B7.2, sds-22, 21ur-4553, F13D11.17, 21ur-10332, air-2, W02D9.2,
sls-2.2, 21ur-10002, ZK1127.5, mir-2218.2, R07E4.5, nhr-3, rbf-1, nstp-10, ucr-2.2, bmy-1, B0511.12, sir-2.2, ZK822.t1, cyn-3, rpn-9, T24B8.3, T24D1.6, F53G12.12, Y37F4.7, K02A11.9, col-38, H06I04.9, use-1, 21ur-9015, nra-2,
rpb-7, ubc-25, F31E8.12, C34G6.12, Y105C5A.1272, B0395.3, F11C1.7, ZK154.5, C14F11.31, Y48A6C.4, F41B4.3, Y37B11A.5, cnt-1, C36A4.12, F53G12.16, dkc-1, rpl-11.2, Y45F10D.7, 21ur-847, Y47D3A.1, 21ur-8961, M28.13, impt-1, C37C3.9, unc-76,
rpl-18A, Y73F8A.5, W01D2.3, erfa-3, mrpl-55, swsn-1, C14F11.29, C23G10.7, rga-1, F55D10.7, K11E4.9, riok-1, smcl-1, dpf-3, tofu-5, K02A4.t2, AH9.7, npp-3, gfrl-1, unc-14, rfp-1, C06A12.3, F54C9.3, F56C3.t1, F44E5.5,
lin-28, F10E9.4, 21ur-5743, aspm-1, C14B9.13, abhd-11.2, 21ur-15588, R06C1.10, mask-1, sup-6, pde-2, enpl-1, his-5, ekl-5, sap-140, C24F3.7, ZK632.9, hpo-10, T23F1.t2, tmed-1, sta-1, rpl-7A, atf-6, Y71F9AL.9, B0228.7,
F59D12.9, W05H9.4, C01G10.7, rpl-22, K09E9.8, spd-1, cids-2, aprt-1, F55F8.3, T19C4.19, enu-3.2, C14F5.10, spig-18, WBGene00195249, hlh-30, eat-6, W02B3.8, F52H2.1, B0244.t2, ZC13.1, W06A7.12, tsp-21, Y37A1B.336, rps-21, M117.11,
nhr-255, pir-2, gpap-1, ZC412.5, rpl-23, cest-26, R08E3.3, rps-3, F54E4.5, C01B10.9, rpl-12, snu-66, rfip-1, Y71G12B.44, F07A11.15, C16A3.11, npp-23, R04A9.t1, C04G6.2, Y71G12B.37, tctn-1, mes-6, zfr-1, cdc-48.1, K07A1.t1,
F38A1.8, figl-1, Y38E10A.30, F15G9.8, F22E12.10, K07C5.3, ubl-5, K04F10.1, ZK783.8, git-1, picd-1, dnc-4, lep-2, Y41C4A.23, mlc-5, hrpu-1, ZC190.14, iffb-1, cfim-1, mrpl-15, C05G6.t1, T28B4.t1, Y55B1AR.2, imb-3, ZK20.8,
E03E2.t1, tbb-2, F54H5.10, C04G6.12, spr-2, F39B2.14, lin-23, ubq-2, mog-4, mir-79, W04C9.6, ptr-24, rpl-35A, pfs-2, Y48C3A.25, cye-1, uri-1, F17C11.4, T28B11.3, F27D4.7, C06A6.2, ire-1, T10E9.8, 21ur-4312, cwc-15,
hcp-1, ubxn-2, Y51H7BR.9, linc-8, C14F5.11, unc-40, Y22D7AL.10, F46G11.11, C01G10.9, cls-2, daf-1, rpt-1, epg-5, F19D8.9, T04D3.t4, R11.t1, C36B1.16, C18F3.11, tgs-1, cpn-3, F26D10.23, W08F4.3, ZK994.t2, Y59C2A.2, Y55F3BR.15,
T13H2.8, tag-280, ubc-7, linc-60, sax-1, sel-9, Y111B2A.12, C50B6.3, D1069.3, col-117, vps-51, taf-11.3, fbxa-90, C33A12.4, aka-1, ubc-18, F43C11.14, col-94, F59C12.7, E01G4.3, unc-108, H18N23.2, oga-1, T23H2.3, bub-3,
sur-2, mif-3, R05F9.9, F44B9.11, rad-54.L2, pqn-80, C30E1.t1, rte-2, K02B9.9, rpl-27A, trr-1, bir-1, Y38F2AL.8, F13G3.7, Y67D8C.15, lmd-2, K04F10.3, dcp-66, clec-57, lsy-12, F13G3.10, set-4, F22F1.t5, epg-8, Y59E9AL.36,
alg-5, asna-2, mrps-24, cogc-2, lpd-9, slrp-1, C35C5.14, ppm-1.H, W06B11.9, 21ur-10581, F47F6.13, F57G12.6, 21ur-6692, epn-1, hrpu-2, F20H11.4, T10H9.10, T08G5.3, saps-1, R01B10.7, srr-10, K06A4.13, 21ur-7962, mir-124, ceh-38,
ZK632.11, T05A12.3, wshc-4, eif-2Bepsilon, R166.2, T26C11.9, H09I01.2, ccdc-12, dcap-1, gtbp-1, snr-4, maco-1, ifg-1, Y57E12AL.6, C14B9.t2, klp-7, C37C3.16, F52H2.14, avr-14, CD4.17, W06D4.3, T06C12.16, F53E10.6, ccm-3, spgt-1,
F59F5.9, F52B5.10, C04E7.t1, zyg-8, W01C8.13, pola-1, slc-25A32, cel-1, pcrg-1, C52B9.16, irg-2, T28B11.1, ZC8.6, slc-17.2, cup-5, sas-5, ntl-2.1, idh-1, W07E6.5, elb-1, wdr-46, F54E4.3, baf-1, Y53F4B.9, 21ur-3686,
ZC13.11, rgr-1, F35F10.1, C53C7.t2, mtm-3, F56F3.t1, ZC443.3, eri-5, F36D3.1, Y37E3.27, Y71G12B.30, sftd-3, cla-1, K10D6.7, haf-6, cdl-1, atg-9, phb-2, C34B4.2, vha-3, nuo-6, T14B4.3, dock-11, T07H6.t2, R31.7,
pafo-1, 21ur-8844, ubc-21, T28B11.6, mir-80, F44A2.10, rte-1, Y51H4A.t4, nhr-142, dhhc-7, Y41E3.1, nhr-40, D2021.6, C34E11.9, Y39B6A.74, C24G6.12, W01D2.8, rpn-6.1, F59A7.8, K11H12.12, F31E8.13, cyn-11, ldh-1, sop-3, mdt-22,
Y75B12B.16, dnj-12, T28B11.12, lin-38, F13C5.1, 21ur-13227, fbxa-150, C02C6.13, 21ur-11187, fbxc-23, C15H9.9, H08J11.t4, T28D9.1, 21ur-15210, pcaf-1, C35C5.13, atgp-1, rbg-1, Y69A2AR.1, tppp-1, mrpl-40, rpn-2, vha-16, pdi-3, T07F10.3,
C09H10.13, nmad-1, Y54G2A.26, W01C9.6, cdr-4, gldi-4, 21ur-1645, fbxa-97, F57C2.5, ppcd-1, F21F12.2, T19C4.16, Y38F2AL.12, let-716, lin-5, 21ur-6138, lpd-7, erh-1, snu-23, Y65A5A.t3, F11H8.6, sdz-35, rrsr-1, rpl-24, hsp-16.41,
cebp-1, 21ur-126, R144.16, eef-1A.1, erm-1, D2024.15, puf-9, Y71D11A.7, F19B6.1, B0303.7, cyk-4, R12C12.8, lin-7, F14B4.4, lst-5, F10C1.t2, vha-15, sup-26, Y17G7B.25, fars-1, math-33, 21ur-97, chc-1, dpy-23, scc-2,
W10C8.8, F46H5.4, ints-1, C02F4.5, nfya-1, Y53C10A.18, sel-12, eel-1, gei-14, Y119D3B.12, 21ur-11604, 21ur-13979, cpna-3, C37A2.t1, T10B5.4, R07B5.11, prmt-5, chin-1, 21ur-15445, K02B12.11, F43C11.6, ift-43, tin-13, T03F7.14, Y37A1B.332,
H06I04.8, alg-2, npp-22, F31D4.11, F19B10.1, spin-4, W02C12.4, W05H9.3, 21ur-14662, taap-1, M163.13, jkk-1, K08F4.3, Y39A3CL.4, F09G2.14, mtcu-2, eif-2beta, abhd-12, ZK970.10, F59C12.t2, lbp-9, coel-1, T06E8.6, C03A3.1, ile-2,
F22G12.4, pole-4, kgb-1, zig-1, C56C10.15, swsn-3, mel-46, paa-1, rnp-2, Y111B2A.25, C06B8.7, dcn-1, natc-1, Y43F8C.22, sls-2.4, F32B4.t1, nol-6, M163.15, suca-1, F46H5.3, Y105C5B.19, serp-1.1, C48C5.t3, F02E9.3, taf-12,
C02F4.10, F47E1.t1, F40F4.7, C07H6.17, Y7A9D.62, C27C12.4, arid-1, C43G2.30, R11H6.5, T24G10.2, emr-1, twf-2, K08B5.5, 21ur-8982, rpb-3, pmk-2, C25D7.18, B0284.3, C25A1.15, hmg-6, R04E5.t6, K09G1.1, xnd-1, eif-3.I, C12C8.8,
F22G12.t1, 21ur-2239, col-8, Y71G12B.13, iscu-1, fbxa-222, F25H2.4, C17H12.2, rpl-32, C18E9.5, ZK973.8, F25H8.2, aptf-2, snf-6, F35D2.16, F55A11.1, mir-239.2, abcf-2, dnbp-1, M57.t1, pfn-2, M04B2.12, F56C11.3, tir-1, nipi-3,
tag-281, R13D11.4, R03G5.6, 21ur-11966, Y54G2A.58, atp-4, cisd-3.2, eas-1, let-391, dpsm-1, fkb-1, pgal-1, B0511.17, Y49E10.36, aps-3, F45D3.7, mir-74, ivns-1, ZK697.16, Y92H12BR.2, K08D10.13, azin-1, aip-1, ent-2, eif-3.B,
nssp-60, C15H11.11, cdgs-1, srh-89, larp-5, rga-8, isw-1, stip-1, col-3, F46H6.11, nsph-1.2, cul-4, selt-1.1, clp-4, T04C4.3, Y54G9A.7, K02E2.12, ptl-1, 21ur-1763, rpb-12, F49E10.12, gtsf-1, C41C4.11, mbk-2, W09G10.t2,
Y67A10A.14, sup-36, F40F11.5, micu-1, H35N09.2, C53C11.7, C31H2.10, K02B12.t1, F12A10.8, Y34D9A.8, F25D7.9, mau-2, rps-20, F52E10.8, mir-2213, ldp-1, 21ur-356, perm-3, B0464.6, ZK418.5, tsn-1, dnj-8, ZK816.9, C17H12.36, T19C4.t1,
F07H5.4, ubxn-6, F07H5.5, gldi-8, T24B8.21, C35D10.19, hinf-1, nuo-1, H40L08.4, 21ur-3500, F42F12.t1, H35N09.t2, cpt-2, rbc-1, K02C4.2, F52E10.t5, F39B2.3, C18B2.4, F59G1.4, fem-2, B0464.9, T23F1.t1, C14F11.14, nefr-1, F53F8.5,
emb-4, rpl-28, F56H11.11, C33G3.t2, nhr-85, F13G11.144, ZK795.3, Y38A10A.10, F54E4.14, Y38H6C.9, C01A2.4, bub-1, acy-1, rab-3, C24H11.t1, egl-30, Y37E11AL.3, ZC404.17, F22D6.14, trpp-11, hst-2, mpz-5, mtm-5, stau-1, 21ur-5640,
miz-1, cmtr-1, T06E8.4, dnj-22, trpp-9, Y59A8B.12, R151.12, atm-1, F20G2.7, rad-8, npr-23, F28F8.9, mdf-1, bath-40, brc-2, F08B6.6, sqv-6, plk-1, 21ur-6489, rpt-3, pck-2, C02B4.t2, Y57G11C.3, gclm-1, cyn-15,
sls-2.1, utx-1, ZK470.11, 21ur-14516, Y48G8AL.17, E03H4.8, F09B9.t1, T10B10.4, nhl-2, spg-7, C02F4.12, tif-1A, rpb-5, sep-1, F02E9.5, R186.3, 21ur-12859, fubl-1, par-5, Y50D4A.1, hcp-3, cogc-8, T28D6.5, rde-10, cdk-12,
21ur-12960, trap-4, nol-58, ZK829.13, C45G9.11, mif-4, nhx-5, unc-18, R04D3.t3, chmp-7, Y69A2AR.t2, iff-2, coa-4, srh-2, F41H10.4, 21ur-3995, B0334.12, 21ur-12798, kbp-3, tmem-132, F21D5.7, lsm-7, edc-4, ZC21.10, grk-1,
F07F6.8, F47B10.12, imb-1, C16D9.11, F52B5.9, dnj-1, F54D8.6, ccar-1, ZK829.7, gpc-2, crt-1, set-2, nhr-32, Y49E10.t1, ppm-1.G, E04F6.6, C05H8.3, dhhc-14, lin-4, K04G2.15, spig-12, Y71H2AM.3, dagl-2, agt-2, panl-3,
cee-1, M03C11.3, unc-69, W09B6.4, ZK899.t1, gei-6, F12F6.14, ints-5, F32B4.5, CD4.14, slc-36.4, arl-8, W04D2.4, cyl-1, exo-1, F46H6.12, swd-2.2, mpz-3, M163.12, 21ur-4615, tasp-1, gta-1, rde-2, gfat-1, F28F8.12,
R53.4, ZC412.t1, 21ur-6396, Y106G6H.16, mes-2, R08D7.8, sly-1, T23G11.11, K09E9.9, Y119C1A.1, acin-1, Y38E10A.24, C02B8.6, M163.11, W06H8.5, fau-1, R05G6.4, set-16, Y97E10AL.4, 21ur-15064, Y67H2A.2, ndk-1, col-10, citk-2, sgt-1,
fbxc-41, snrp-3, R107.5, C05C10.3, zhit-1, timm-23, sip-1, bet-2, ZK783.t1, maph-1.1, F01G4.4, tmem-107, grp-1, fic-1, ncbp-1, mir-73, F53H1.4, D1005.10, F58G1.12, nsun-1, 21ur-12218, copb-2, algn-13, Y71F9AM.7, hsr-9,
M7.15, 21ur-2361, cox-5A, F22F7.7, 21ur-14023, C50E3.5, usp-48, pcmd-1, Y69A2AR.39, F56F3.11, F02D10.11, 21ur-5114, F21F3.7, K07D4.1, C10F3.15, rps-10, C34D10.3, R04E5.17, 21ur-1581, mrpl-49, F13D11.13, mecr-1, F54D5.9, 21ur-11261, Y50D4C.5,
pfd-6, ced-5, Y58A7A.3, 21ur-6715, C26C6.13, mex-1, D2024.4, ahsa-1, rif-1.1, calu-2, F25E5.16, R10E11.10, kin-20, T24A11.8, Y17G9B.5, col-167, szy-20, hpo-29, ZK688.5, snr-1, nhr-56, calu-1, dnj-13, fbxa-66, Y105C5A.1268,
myrf-2, ccd-5, B0495.5, T23G11.12, mcd-1, lin-54, lex-1, F42F12.14, C05E11.9, T04C9.12, R160.11, mrpl-36, mir-5595, Y71H2B.8, golg-4, ags-3, mak-1, F11A1.t2, btf-1, snb-1, F07C3.14, ogt-1, T01H3.8, chk-1, arrd-22,
Y92H12BR.3, Y47D3A.14, swp-1, cal-4, cdc-37, dhs-1, his-68, R10D12.13, piit-1, zip-2, ekl-6, marc-6, Y41C4A.22, mca-3, R11B5.11, dyn-1, rskn-1, T08G5.11, K02F2.8, crn-7, rab-5, Y39A1A.28, unc-85, let-504, cox-4,
lelo-4, npp-19, rbm-12, ima-1, F44E5.14, B0361.11, prp-19, nmat-2, W04C9.4, Y75B8A.19, moag-4, T26E3.13, W06H8.16, taf-10, C52E4.14, ssl-1, Y111B2A.34, apt-9, 21ur-3962, arrd-20, maea-1, dvc-1, vps-50, F53F10.7, Y49F6B.2,
C01G10.10, F17H10.t1, lec-1, daf-31, mai-1, W02C12.2, Y53F4B.54, F47G4.13, Y39G10AR.11, F56F3.10, C37A2.8, 21ur-13029, T24A11.7, F52H2.t1, 21ur-12532, Y37F4.11, T18D3.t1, atx-2, dpy-22, znf-706, mcm-3AP, mdt-19, 21ur-15640, R09A8.6, Y41D4B.4,
col-63, gex-4, ceh-20, mboa-2, fkb-6, rfc-4, ZK1290.22, hal-3, snt-4, F27C1.17, hat-1, cts-1, ubql-1, W04A8.2, C35C5.20, madf-11, clu-1, C40H5.t1, F53F8.t1, sdha-1, F14B4.t1, let-92, C42D8.t1, ufd-2, Y92H12A.8,
nurf-1, Y37E3.20, R13A5.7, madf-8, F57G12.10, F13A7.14, ZK899.9, eif-2Bbeta, 21ur-5229, M01F1.9, txt-19, bud-31, B0350.80, rfgp-1, Y41C4A.24, enee-1, mdt-9, wdfy-3, E02D9.1, pck-1, K04D7.17, dna-2, lido-7, H21P03.7, Y15E3A.8,
F14F7.6, Y65B4BR.10, cbp-1, dad-1, rpl-39, pqn-41, B0035.19, zyg-1, eif-3.J, Y39A3CL.3, Y67D8A.7, C27F2.9, otub-1, rps-5, anr-43, tram-1, wdr-5.3, rps-18, wee-1.3, isy-1, T26A8.4, tag-124, prx-19, F55A3.7, 21ur-3824,
T06D8.17, ppm-2, copg-1, hmg-1.2, pld-1, C16H3.t1, T04C12.24, F42A10.5, C02F4.11, F52E10.7, F08G2.13, nssp-58, ufbp-1, T14F9.t1, F02E9.1, nex-1, srp-7, F11A1.t1, T24H10.4, rps-11, 21ur-10927, C06E4.6, rpn-3, vps-45, R10E11.6,
taf-4, F54C9.14, pph-5, cnnm-2, Y48G1C.8, ZK593.14, syf-3, C25F6.15, gfi-3, ZK484.10, cpf-1, T02C12.8, fipp-1, epg-6, ppm-1.A, Y65A5A.t2, snt-2, pelo-1, Y71F9AL.21, C07A12.19, hcp-6, lsm-1, T23F6.3, ccch-3, nrde-2,
T25C12.7, wwp-1, sls-2.16, C16A3.6, smc-4, ZK1321.4, mmcm-1, pqn-70, hpo-8, gmpr-1, hlh-11, F40F9.14, 21ur-6721, gcn-2, F09G2.2, ZK867.11, F46H6.7, rae-1, 21ur-6379, rga-4, C03H5.3, T12D8.11, arx-6, mig-5, mrpl-16,
C41D11.3, 21ur-941, aat-3, ret-1, Y57E12AL.1, 21ur-2459, M04F3.4, tbck-1, Y15E3A.13, C13G3.6, F47E1.13, hsp-90, aipl-1, ndus-8, VF15C11L.2, F38E11.24, 21ur-11978, C14B9.10, cebp-2, eef-1A.2, npp-8, C55A6.1, 21ur-10710, pqn-87, calm-1,
F10C1.t1, nola-3, C08G9.6, nhr-49, prpf-4, F09A5.11, 21ur-2542, daf-3, lem-3, ppm-1.D, let-711, R06C1.4, Y95B8A.6, ZK816.3, ndub-8, F56D12.10, B0507.2, C15C6.3, gopc-1, F55A11.10, popl-1, gst-5, K11E4.7, ndrr-2, gpa-7,
smg-8, ppk-3, R04E5.8, 21ur-12386, Y82E9BR.27, F59C12.10, T10B5.13, F01G4.6, chst-1, K02A4.t1, Y54G2A.68, wrt-3, mstr-1, C18D11.3, C36B7.6, jhdm-1, W09C5.1, C34C12.2, kle-2, smgl-1, R106.6, F13D11.20, mif-1, rps-4, mir-4929,
pifk-1A, R08D7.4, mir-58.1, C16D9.13, rgs-5, 21ur-14704, linc-44, apm-3, C48C5.t1, top-2, nmt-1, rcor-1, F55G7.t2, F28C1.12, Y50D4A.5, slc-25A51, K10C3.10, cah-4, gfm-1, Y53F4B.48, B0250.19, mrpl-58, Y39B6A.34, Y71G12B.10, Y54G11A.17,
xnp-1, rsr-1, K01G5.10, cec-1, rps-12, mel-28, nrsn-1, ZK20.9, daf-18, 21ur-14981, cogc-6, F21C10.10, F23A7.t1, ran-1, C27H5.9, H28G03.7, C17H12.10, 21ur-13155, mdl-1, mre-11, nog-1, metl-2, VM106R.1, Y39E4B.6, chup-1,
K02H8.4, K01A2.10, pig-1, T28D6.10, immt-1, ZC455.t1, C17G1.9, kel-1, unc-61, akt-2, T28D9.11, smc-5, rpl-10a, K09E9.10, B0034.8, tiar-1, Y55F3BR.16, vha-14, F11A1.11, W04B5.3, Y55D9A.2, fdx-2, fbxb-88, Y71G12B.35, mep-1,
pas-6, nse-4, eat-16, K08E5.10, F25F2.1, C06B8.t3, tdpt-1, C28G1.2, W06H8.6, C09H10.19, rrf-2, 21ur-11396, him-17, F02D10.12, Y37E3.22, 21ur-11780, znf-598, T08G5.18, rack-1, Y71F9AL.19, 21ur-4621, psf-1, pro-1, fnta-1, T20B12.3,
snr-3, pab-2, eif-1.A, ehs-1, F47F6.15, C30F12.2, W03F9.1, ZK643.5, mlcd-1, F18H3.1, Y24D9A.6, C37H5.5, gyf-1, 21ur-11734, 21ur-6749, ZC434.4, H41C03.3, K02C4.7, sls-2.13, srf-3, C26C6.12, thoc-5, C47D12.2, ndua-5, pfd-1,
C15C6.5, C53B4.3, C02F12.t1, sti-1, C06B8.15, ZK622.8, dnj-23, C29E6.11, rpn-12, C04A11.2, nhr-58, mir-353, syf-1, D1046.11, B0361.13, spcs-2, C53C7.t1, tag-342, tcer-1, F55D10.4, ztf-3, T20F7.1, cdk-4, sdz-1, mut-16,
M02F4.11, gpa-9, jmjd-1.2, dpy-26, acr-12, 21ur-1867, jtr-1, C24H11.13, C02F5.10, Y116A8C.9, Y71F9AR.2, C04A2.t1, mafr-1, nuo-2, K11H3.11, H40L08.1, 21ur-13202, B0244.14, 21ur-6499, Y37E3.29, hsp-6, cct-8, bcl-7, ric-7, F39G3.3,
F39C12.1, ilkp-1, D1007.22, arx-7, C16C10.4, F32D8.5, hda-11, H01A20.4, Y66D12A.10, Y53C10A.17, 21ur-4913, K02B9.6, jun-1, tag-325, C34F6.7, madf-9, ucr-1, F54A3.10, EGAP1.1, fbxl-2, T28B11.14, C34B7.1, gpd-3, Y39B6A.3, M60.6,
K04F10.7, garr-1, 21ur-3220, linc-27, K07C10.5, T03E6.t1, knl-3, T07A9.12, F28C10.3, Y54E10A.11, K11H12.t1, cup-14, K07C5.2, bir-2, cox-14, CD4.19, F32H2.13, F29C4.9, cdk-9, C06G1.t1, dnj-16, linc-108, C05G5.8, C14F11.26, cdk-1,
rpl-19, sup-7, fzy-1, C32D5.11, ipgm-1, nifk-1, rpsa-1, mir-354, Y32G9A.2, Y51H7C.3, sac-2, 21ur-4225, nfyc-1, lem-4, K02D10.8, T22C1.12, M01H9.6, gid-8, ile-1, dld-1, 21ur-11529, mir-90, rib-2, mma-1, rec-1,
21ur-9639, 21ur-6740, C39F7.5, F42A9.11, F23F1.5, mrp-2, rsp-2, spr-1, C01A2.1, fcd-2, act-2, npp-10, R12H7.7, Y7A9D.66, 21ur-1572, R106.8, C23H4.10, smo-1, C31H2.6, 21ur-7157, T28B8.1, T21B10.3, Y59A8B.37, unc-16, exos-9,
F55A4.11, 21ur-8702, F41D9.15, npp-14, trm-2A, bli-6, Y48B6A.18, Y75B8A.18, madf-2, CD4.11, fbxa-37, F08D12.12, T20G5.16, eif-3.H, C23H4.11, R04E5.9, snpn-1, icln-1, rcat-1, mrpl-35, C35E7.4, imp-3, F49E10.20

Factor: ceh-82 (Homeobox domain-containing protein)
